Organism: Homo sapiens
Source: Enrichr library DisGeNET
Set type: genes associated with a disease
Resource: https://www.disgenet.org

Genes (21):
- BAX (BCL2 associated X, apoptosis regulator)
- CDC42 (cell division cycle 42)
- CDKN2A (cyclin dependent kinase inhibitor 2A)
- CTNNB1 (catenin beta 1)
- DHCR24 (24-dehydrocholesterol reductase)
- GNAS (GNAS complex locus)
- GNRH1 (gonadotropin releasing hormone 1)
- GNRHR (gonadotropin releasing hormone receptor)
- IGF2 (insulin like growth factor 2)
- INHA (inhibin subunit alpha)
- MEN1 (menin 1)
- PCLAF (PCNA clamp associated factor)
- POMC (proopiomelanocortin)
- PRKACA (protein kinase cAMP-activated catalytic subunit alpha)
- PTGS2 (prostaglandin-endoperoxide synthase 2)
- RB1 (RB transcriptional corepressor 1)
- RRM1 (ribonucleotide reductase catalytic subunit M1)
- TERT (telomerase reverse transcriptase)
- TLR4 (toll like receptor 4)
- TP53 (tumor protein p53)
- TSHR (thyroid stimulating hormone receptor)

Gene list: Adrenal Cancer
